# regulation of cytokinesis

Organism: Schizosaccharomyces pombe
Source: Gene Ontology annotations
Aspect: biological process
Evidence codes: IBA biological aspect of ancestor; IEA electronic annotation

Any process that modulates the frequency, rate or extent of the division of the cytoplasm of a cell and its separation into two daughter cells.

Genes annotated directly (1):
- ark1 (aurora kinase): involved in, IBA; IEA

Further genes annotated to more specific terms (35):
bir1, byr4, cdc11, cdc14, cdc16, cdc2, cdc7, clp1, etd1, gef1, igo1, its3, kin1, mob1, pck1, pdk1, pic1, plo1, pmk1, pom1, pom2, ppb1, ppc89, ppk18, rga7,
rgf3, rho1, scd1, sds23, shk1, sid1, sid2, sid4, spg1, sty1

Identifier: GO:0032465
Synonyms: regulation of cell cycle cytokinesis
Parent terms: is a regulation of cell cycle process; is a regulation of cell division
Regulates: regulates cytokinesis
Child terms with annotated genes: negative regulation of cytokinesis (11); positive regulation of cytokinesis (19); regulation of mitotic cytokinesis (34)
